Phenotype: mitophagy: abnormal
Species: Saccharomyces cerevisiae S288C
Database: Saccharomyces Genome Database phenotype annotations
Description: A form of autophagy selective for mitochondria that occurs in response to starvation, damage or during a shift in environmental conditions. The process can be further subdivided into micromitophagy, the engulfment of a cluster of mitochondria at the vacuole surface, and macromitophagy, the sequestration of individual mitochondria by a double-membrane vesicle, followed by fusion with the vacuole.

Genes whose perturbation gives this phenotype (1):
- UBP8 (ubiquitin-specific protease UBP8): null, classical genetics, defective mitophagy progression PMID:35626719
